GO term: cannabinoid receptor activity
Species: Bos taurus
Database: Gene Ontology annotations
Description: Combining with a cannabinoid to initiate a change in cell activity. Cannabinoids are a class of diverse chemical compounds that include the endocannabinoids and the phytocannabinoids.
Identifier: GO:0004949
Synonyms: cannaboid receptor
Parent terms: is a G protein-coupled receptor activity
Aspect: molecular function
Evidence codes: IBA biological aspect of ancestor; IEA electronic annotation

Genes annotated directly (3):
- CNR1 (cannabinoid receptor 1): enables, IEA
- CNR2 (cannabinoid receptor 2): enables, IEA; IBA
- GPR55 (G protein-coupled receptor 55): enables, IEA
